# LINC00924

Organism: Homo sapiens
Source: Enrichr library lncHUB lncRNA Co-Expression
Set type: genes whose expression correlates most with the named gene across public RNA-seq samples
Resource: https://amp.pharm.mssm.edu/lnchub/

Genes (100):
PCDH12, PDE1A, DIPK2B, C7, SNRK, SLC12A1, NRIP2, BKGD, FBXL5, ZNF366, DAB2, CASR, CYYR1, ATP1B1, PECAM1, SLC22A2, SYNPO, ENG, UMOD, KCNJ1, ECSCR, SLC3A1, FXYD4, CCM2L, PRKAA2,
FHL5, PRR35, COL4A4, CDH16, STARD8, NRP1, PREPL, BICC1, TMEM88, KLF9, FBLN5, ADGRL4, MYCT1, LDB2, PKD2, RAB11FIP5, PFKFB3, IGFBP7, NOTCH4, KIAA1191, TMEM37, GIMAP6, PAQR5, TGFBR2, LHFPL6,
LMBRD1, MFAP3L, SLC16A4, LRRC32, CLEC14A, BCL6B, AIF1L, FLT4, ARHGEF15, TNS1, ARL15, AQP2, BHMT2, HOXD8, SLC16A12, RBP5, TMEM72, NR2F2, ARHGAP24, EXOC3L2, LEPROT, PLCL1, CD93, CRYZ, CLDN19,
ESAM, GPR4, ITGA1, CDH5, MAP3K7CL, GIMAP8, TIE1, TEK, CGNL1, CLCN5, PEAR1, SLC6A12, PLVAP, HEYL, CRIM1, MMRN2, EMCN, FXYD2, FXYD6-FXYD2, TM4SF18, CYFIP2, ROBO4, CYS1, PRKN, WNT9B
